Gene set: oocyte growth in germarium-derived egg chamber (GO:0030715)
Species: Drosophila melanogaster
Database: FlyEnrichr library GO Biological Process GeneRIF Predicted zscore
Set type: genes predicted for the term from their co-expression with genes already linked to it

Genes (11):
- Pak3 (Pak3)
- cnk (connector enhancer of ksr)
- Spc105R (Spc105-related)
- Ge-1 (Ge-1)
- pds5 (precocious dissociation of sisters 5)
- Akap200 (A kinase anchor protein 200)
- Src42A (Src oncogene at 42A)
- aop (anterior open)
- Lam (Lamin)
- vimar (visceral mesodermal armadillo-repeats)
- Vang (Van Gogh)
